GO term: oxidoreductase activity, acting on the CH-OH group of donors, oxygen as acceptor
Species: Candida dubliniensis CD36
Database: Gene Ontology annotations
Description: Catalysis of an oxidation-reduction (redox) reaction in which a CH-OH group acts as a hydrogen or electron donor and reduces an oxygen molecule.
Identifier: GO:0016899
Parent terms: is a oxidoreductase activity, acting on CH-OH group of donors
Child terms with annotated genes: long-chain-alcohol oxidase activity (1)
Aspect: molecular function
Evidence codes: IEA electronic annotation

Genes annotated directly (1):
- ALO1 (D-arabinono-1,4-lactone oxidase): enables, IEA

Further genes annotated to more specific terms (1):
CD36_32890
